microRNA set: GO0010043 response to zinc ion
Species: Homo sapiens
Database: miEAA, miRWalk GO mature

microRNAs (33):
- hsa-let-7a-5p
- hsa-let-7b-5p
- hsa-let-7c-5p
- hsa-let-7f-5p
- hsa-miR-1-3p
- hsa-miR-122-5p
- hsa-miR-124-3p
- hsa-miR-125b-5p
- hsa-miR-135b-5p
- hsa-miR-146a-5p
- hsa-miR-148b-3p
- hsa-miR-150-5p
- hsa-miR-17-5p
- hsa-mir-186
- hsa-miR-186-5p
- hsa-miR-192-5p
- hsa-miR-196a-5p
- hsa-miR-25-3p
- hsa-miR-26a-5p
- hsa-miR-26b-5p
- hsa-miR-30a-5p
- hsa-miR-320a-3p
- hsa-miR-324-5p
- hsa-miR-335-5p
- hsa-miR-34a-5p
- hsa-miR-361-5p
- hsa-miR-375-3p
- hsa-miR-378a-3p
- hsa-miR-7-5p
- hsa-miR-9-5p
- hsa-miR-92a-3p
- hsa-miR-98-5p
- hsa-miR-99b-3p
